# sarcoplasmic reticulum lumen

Organism: Macaca mulatta
Source: Gene Ontology annotations
Aspect: cellular component
Evidence codes: IBA biological aspect of ancestor; IEA electronic annotation

The volume enclosed by the membranes of the sarcoplasmic reticulum.

Genes annotated directly (2):
- CASQ1 (calsequestrin 1): is active in, IBA | located in, IEA
- CASQ2 (calsequestrin 2): is active in, IBA | located in, IEA

Genes annotated directly: located in, IEA (4):
- CALR (calreticulin)
- CALU (calumenin)
- HSP90B1 (heat shock protein 90 beta family member 1)
- SRL (sarcalumenin)

Identifier: GO:0033018
Parent terms: is a endoplasmic reticulum lumen; part of sarcoplasmic reticulum
